Organism: Mus musculus
Source: MSigDB 2026.2.Mm, GO biological process

Members (168):
Abcd1, Abcd2, Abcd3, Abhd2, Abhd3, Acaa1a, Acaa1b, Acaca, Acacb, Acadl, Acadvl, Acly, Acot7, Acot8, Acox1, Acsbg1, Acsbg2, Acsf3, Acsl1, Acsl3, Acsl4, Acsm1, Acsm2, Acsm3, Acsm4,
Acsm5, Acss1, Acss2, Agt, Alox12, Alox12b, Alox15, Alox5, Alox8, Aloxe3, Angptl4, Anxa1, Apoa4, Apoa5, Apoc1, Apoc2, Apoc3, Armc5, Asah2, Avp, Avpr1a, Brca1, Cbr4, Cd74, Ceacam1,
Ceacam2, Cop1, Cthrc1, Cyp7a1, Daglb, Dcaf5, Decr2, Edn1, Edn2, Ehhadh, Eif6, Elovl1, Elovl2, Elovl3, Elovl4, Elovl5, Elovl6, Elovl7, Erlin1, Erlin2, Fabp1, Fabp5, Fads1, Fads2, Fads2b,
Fads3, Fasn, Gip, Gpihbp1, Gstm1, Gstm2, Gstm4, Gstm7, Gstp1, Gstp2, Gstp3, Hacd1, Hacd2, Hacd3, Hacd4, Hnf1a, Hnf4a, Hpgds, Hsd17b12, Hsd17b4, Hsd17b8, Il1b, Insig1, Insig2, Kat2b,
Kif12, Klhl25, Lias, Lipc, Lipg, Lipt2, Lpgat1, Lpl, Ltc4s, Mapk9, Mcat, Mid1ip1, Mif, Mlxipl, Mlycd, Myo5a, Ndufab1, Nme1, Nme2, Nr1h2, Nr1h3, Olah, Oxsm, Pdk4, Pecr,
Pibf1, Pla2g10, Pla2g1b, Pla2g3, Pla2g4a, Pla2g4f, Plaa, Plp1, Pnlip, Pnliprp1, Pnliprp2, Pnpla8, Prxl2b, Ptgds, Ptges, Ptges2, Ptges3, Ptges3l, Ptgis, Ptgs1, Ptgs2, Qki, Rgn, Scap, Scd1,
Scd2, Scd3, Scd4, Sco1, Scp2, Sigmar1, Sirt1, Sirt2, Slc45a3, Sphk1, Srebf1, Tbxas1, Tecr, Tecrl, Tmem135, Trib3, Ubr4, Wdtc1

Set: GOBP_FATTY_ACID_BIOSYNTHETIC_PROCESS
fatty acid biosynthetic process
Exact source: GO:0006633
